hsa-miR-491-5p
Homo sapiens, DIANA-TarBase v9

Targets supported by CLASH, HITS-CLIP (1):
SHANK3

Targets supported by HITS-CLIP (938):
AAK1, AASDHPPT, ABCA2, ABCC8, ABHD12, ABHD16A, ABLIM3, ACAA2, ACHE, ACIN1, ACKR3, ACLY, ACOT8, ACOX1, ACTG1, ACTN1, ACTN4, ACTR8, ADAMTS9, ADAMTSL2, ADGRL1, ADGRL3, ADIPOR2, ADNP2, AFG2A,
AFTPH, AGK, AGO2, AGRN, AGTPBP1, AHCY, AHCYL1, AHDC1, AHSA1, AIMP2, AKAP1, AKAP10, AKIRIN2, ALAD, ALDH2, ALG9, ALS2, AMER2, ANAPC7, ANK3, ANKRD50, ANKS1B, ANKS6, ANP32E, AP2B1,
APLP1, APMAP, APP, ARGLU1, ARHGAP28, ARHGAP35, ARHGAP39, ARHGDIB, ARHGEF10L, ARHGEF12, ARHGEF7, ARID1B, ARIH1, ASTN1, ATF7IP, ATG2B, ATG9A, ATM, ATN1, ATP1B2, ATP2A2, ATP2B4, ATP2C1, ATP5PB, ATP6V1H,
ATP8A2, ATXN10, AUP1, B4GALT2, B9D1, BAG4, BAZ2B, BCKDHB, BCL7A, BCORL1, BEND3, BHLHE22, BICD1, BLACAT1, BMERB1, BMPR2, BMS1, BNIP2, BRAP, BRD1, BRD4, BRPF1, BSN, BTBD1, BTBD8,
C11orf68, C1QL1, C2CD3, C2CD5, C5orf15, C5orf22, CA2, CACHD1, CACNA1C, CACNG7, CADM2, CADM4, CAMK1D, CAMK2A, CAMK2B, CAMTA1, CAPN7, CASC3, CAT, CCAR2, CCDC186, CCDC28A, CCDC6, CCNI, CCNT2,
CCT5, CCT6A, CD47, CDC27, CDC42, CDCA8, CDH11, CDH13, CDH2, CDK17, CDK18, CDKL5, CELF2, CELF4, CELSR2, CENPB, CEP126, CEP85L, CHD2, CHD7, CHRM1, CHST12, CHST15, CIPC, CIT,
CITED2, CKB, CLASP2, CLIP2, CLPTM1, CLPX, CLSTN1, CLSTN2, CNKSR2, CNN3, CNOT8, CNR1, CNTFR, CNTN1, CNTN2, CNTNAP1, CNTNAP4, COG1, COG5, COLGALT1, COPG1, CPNE3, CRACD, CRBN, CREBBP,
CRISPLD2, CRLF3, CRTC2, CRTC3, CRY2, CSDC2, CSGALNACT1, CSMD1, CSMD3, CSNK1E, CSRNP2, CSTPP1, CTCF, CTHRC1, CTPS1, CTSA, CUL1, CXCR4, CYB5R3, CYRIB, CYYR1, DAB2IP, DAG1, DAZAP1, DAZAP2,
DCLK1, DCP1A, DCTN1, DCX, DDHD1, DDHD2, DDI2, DDX17, DDX5, DDX56, DDX6, DEPDC5, DEPTOR, DET1, DHX38, DHX8, DHX9, DIP2B, DIRAS1, DISP3, DLC1, DLG2, DLG3, DLG4, DMD,
DMXL2, DNM1, DNMT3A, DOCK1, DOCK10, DOCK6, DOCK9, DPP3, DPP6, DPY19L4, DPYSL2, DPYSL5, DRP2, DTNA, DTX3, DYNC1H1, DYNC1I1, DYNC1LI1, DYRK1B, ECPAS, EDARADD, EDEM3, EEF1AKMT2, EFR3B, EGR1,
EGR3, EHMT1, EIF3M, EIF4A1, EIF4E3, ELOVL6, EMC3, EML2, EMSY, ENG, ENSG00000125695, ENSG00000141979, ENSG00000173867, ENSG00000256500, ENSG00000257767, ENSG00000258539, ENSG00000258881, ENSG00000260914, ENSG00000264058, ENSG00000266997, ENSG00000267618, ENSG00000268614, ENSG00000272410, ENSG00000273088, ENSG00000273259,
ENSG00000285827, ENSG00000287694, ENSG00000288637, ENSG00000289027, ENSG00000289694, ENSG00000289720, ENSG00000290315, ENTPD4, EPB41L1, EPB41L2, EPB41L3, EPHA7, EPHB1, EPS15, ERBB3, ERP44, ESYT1, ETNK1, ETV1, ETV5, EXOC3, EXOC5, EXT1, FAM117B, FAM135B,
FAM161B, FAM177A1, FAM204A, FAM8A1, FARP2, FASN, FAT1, FAT3, FBXL4, FBXO33, FBXO41, FEM1C, FLNB, FLRT2, FMR1, FN1, FN3K, FNBP1, FNDC4, FOXJ2, FOXO1, FOXP1, FRMD3, FRY, FSTL1,
FUBP1, FYN, FZD4, GABBR1, GABRA1, GABRA4, GABRB2, GABRG2, GAD1, GALNT15, GAPDH, GAREM1, GARRE1, GATAD2B, GBF1, GDF10, GDI1, GGNBP2, GHITM, GIGYF2, GINM1, GIT1, GLIS3, GLRA2, GLRB,
GLUD1, GOT2, GPM6B, GPR137C, GRIA3, GRIA4, GRIK3, GRIN2B, GRM1, GRM3, GSPT1, GSTK1, GSTM3, GTF2H1, H6PD, HADHB, HCN1, HDAC4, HECW2, HEPACAM, HERC1, HERC3, HERPUD1, HID1, HIPK1,
HIPK2, HIVEP1, HIVEP3, HMBOX1, HMGXB3, HNRNPA1, HNRNPC, HNRNPK, HNRNPL, HNRNPUL2, HNRNPUL2-BSCL2, HP1BP3, HSPA4L, HUWE1, IDE, IFT80, IGFBP5, IK, IKBKB, INO80D, INPP5F, INTS10, INTS6, IRS1, ITCH,
ITM2A, ITPR1, ITSN1, IVNS1ABP, JAK1, JAKMIP2, JAZF1, JPH4, KANK1, KBTBD11, KBTBD7, KCNC1, KCNJ2, KCNJ3, KCNJ4, KCTD1, KCTD3, KCTD8, KDM2B, KHDRBS2, KIAA0825, KIAA1217, KIF1A, KIF20B, KIF21B,
KIF3A, KIF3C, KLF7, KLHL18, KLHL29, KLHL3, KLHL9, KPNA1, KPNB1, KRT222, KRTCAP2, LAMP2, LANCL1, LARP4B, LARS2, LAS1L, LCA5L, LEF1, LMLN, LRIG2, LRP1, LRP1B, LRP2, LRRC23, LRRC8A,
LRRK2, LRRN1, LRRN2, LRRTM3, LSG1, MACF1, MACO1, MADD, MAG, MAGI2, MAGT1, MAN2A1, MAP1A, MAP2, MAP2K2, MAP2K4, MAP3K1, MAP3K11, MAP4K3, MAP4K4, MAPK1, MAPK10, MARCHF8, MARCHF9, MARF1,
MAST2, MAST3, MATR3, MBTPS1, MCMBP, ME1, MED10, MED25, MEF2C, MEF2D, MEGF10, MEGF8, MET, MEX3A, MGLL, MINK1, MLEC, MORC2, MOSPD1, MOV10, MPPED1, MPST, MRPL14, MRPS30, MRTFB,
MSH2, MT-CO2, MT-CYB, MTCH2, MTFR1L, MTOR, MYLK, MYO5A, MYO5B, NALCN, NAPA, NAPEPLD, NBAS, NBEA, NCDN, NCKIPSD, NCOR2, NDST1, NDUFB11, NDUFV1, NEDD9, NEK11, NEK6, NELL2, NEO1,
NF1, NFATC3, NISCH, NIT1, NLGN4X, NMNAT2, NMRK1, NOTCH2, NOVA1, NPEPPS, NPFFR2, NRXN3, NSD1, NSUN2, NTRK3, NUCB1, NYAP2, OGFRL1, OPA1, OPCML, OPRL1, OSBPL2, OSBPL8, OTUD7B, P4HB,
PABIR2, PABPC1, PABPC3, PADI2, PAFAH1B1, PAFAH1B2, PAK3, PALLD, PAN2, PAPOLA, PAPOLG, PC, PCBP2, PCDH1, PCDH11X, PCDH17, PCDH18, PCGF2, PCLO, PCMT1, PCNX2, PDE3B, PDPR, PDZD2, PDZD8,
PEA15, PEX6, PFKFB2, PFKFB3, PHC2, PHF20, PHLDB1, PHLPP1, PI4KA, PIAS1, PIGP, PIK3C2B, PIK3R1, PITPNA, PITPNC1, PITPNM2, PITPNM3, PKDCC, PKP4, PLA2R1, PLAGL2, PLCG1, PLD1, PLEKHB2, PLK2,
PLS3, PLXNA1, PLXNA2, PLXNA4, PLXNB1, PNMA8A, PNPLA6, POLR1A, POLR2C, PPARA, PPARG, PPFIA1, PPIP5K2, PPM1D, PPM1E, PPP1CB, PPP6C, PPTC7, PRDM11, PRDM2, PRDM8, PREP, PREX1, PRKCA, PRKCE,
PRKD3, PRKDC, PRP4K, PRPF40A, PSMB7, PSMB8, PSMD2, PTGS2, PTPN1, PTPN18, PTPRC, PTPRD, PTPRF, PTPRK, PTPRN, PTPRU, PTPRZ1, PUM2, PVALB, PYROXD1, QKI, QRICH1, R3HDM1, RAB11FIP2, RAB30,
RAB35, RAB3GAP1, RABL6, RAD1, RAD51D, RADIL, RANBP9, RAP1GAP, RAP1GDS1, RAPGEF2, RASD1, RASGRF1, RB1CC1, RBFOX1, RBFOX2, RBM14, RBM15, RCAN1, RELA, REV3L, RGS17, RGS4, RGS7, RIMBP2, RIMS3,
RLF, RNF10, RNF123, RNF141, RNF150, RNF2, RNF24, RPAIN, RPN2, RPRD1A, RPS3, RPS6KA3, RRAGA, RRAGD, RREB1, RSL1D1, RTN1, RTN4RL2, RUSC1, S100B, S1PR3, SAMD4B, SATB2, SBF2, SC5D,
SCAMP3, SCG3, SCN1A, SCN2A, SCN3B, SCN8A, SCP2, SCYL1, SDHC, SEC24D, SEC62, SEH1L, SEL1L, SEMA3C, SEMA3E, SEMA6D, SENP2, SENP3-EIF4A1, SERINC3, SERPINA3, SERPINF1, SERPINI1, SETD1B, SETD5, SEZ6,
SF3B3, SFXN1, SGPP1, SH3BP4, SH3RF1, SHANK1, SHISA9, SIK3, SIRAL1, SIRT1, SIRT2, SIX5, SLAIN2, SLC12A6, SLC19A3, SLC20A1, SLC20A2, SLC23A2, SLC24A2, SLC25A4, SLC2A1, SLC2A12, SLC30A5, SLC30A9, SLC32A1,
SLC35E1, SLC38A2, SLC4A10, SLC5A11, SLC5A6, SLC60A1, SLC6A1, SLC6A17, SLC6A8, SLC7A8, SLC8A1, SLC9A7, SLITRK3, SMARCA4, SMCHD1, SMG6, SMG9, SMPD1, SMURF1, SNAI1, SNAP91, SNCB, SNRNP200, SNX27, SORL1,
SORT1, SPAG9, SPCS3, SPHKAP, SPTBN1, SPTY2D1, SRRM3, SRRM4, SRSF2, SS18, SSBP3, ST3GAL1, ST3GAL5, STAT3, STAU1, STK25, STMN2, STOML1, STRADA, STRBP, STRN3, STT3A, STUM, STXBP1, SULF2,
SUMO2, SUPT5H, SUZ12, SVEP1, SYMPK, SYNJ1, SYNPO2, SYT14, SYT3, SYT7, SZT2, TAB3, TACC2, TADA3, TAF1, TANC2, TAS2R7, TATDN2, TBC1D14, TBC1D24, TBCK, TCP11L1, TCP11L2, TENM2, TENM4,
TES, TEX30, TFIP11, THADA, THUMPD2, TIAL1, TIAM2, TJP1, TMED4, TMEM11, TMEM129, TMEM161B, TMEM167B, TMEM178B, TMTC1, TNFAIP1, TNPO3, TOMM22, TP53BP1, TPP1, TPR, TPTEP2-CSNK1E, TRANK1, TRAP1, TRAPPC1,
TRAPPC14, TRHDE, TRIM2, TRIM23, TRIM3, TRIM59-IFT80, TRMT10A, TRRAP, TSG101, TSHZ2, TTC27, TTC3, TTC7B, TUBA1A, TUBA4A, TUBG1, TUBGCP3, TUT1, TUT4, TVP23A, UBA52, UBAP2L, UBE4A, UBE4B, UBR4,
UGT8, UHRF2, UNC13A, UNC13C, UNC5A, UNC79, UNC80, UQCRFS1, USP14, USP33, USP9Y, UTY, VAMP1, VASH1, VPS11, VPS13D, VPS37C, VPS39, VPS4A, VWF, WARS1, WASHC2A, WASHC4, WDFY3, WDR20,
WDR41, WDR59, WDR7, WDR81, WLS, XPO6, XRCC1, XRN1, XRN2, YAP1, YIPF3, YPEL5, ZBTB2, ZBTB21, ZBTB9, ZC3H13, ZC3H6, ZDHHC17, ZDHHC22, ZFHX3, ZFHX4, ZFYVE16, ZFYVE9, ZMAT3, ZMYM4,
ZMYND11, ZNF236, ZNF366, ZNF385B, ZNF462, ZNF503, ZNF512, ZNF710, ZNF711, ZNF846, ZNFX1, ZYG11B, ZZEF1

Targets supported by HITS-CLIP, PAR-CLIP (126):
- ADAM10 (ADAM metallopeptidase domain 10)
- AFF4 (ALF transcription elongation factor 4)
- AGO1 (argonaute RISC component 1)
- AKAP11 (A-kinase anchoring protein 11)
- ANKRD52 (ankyrin repeat domain 52)
- AP1G1 (adaptor related protein complex 1 subunit gamma 1)
- ASH1L (ASH1 like histone lysine methyltransferase)
- ATF7 (activating transcription factor 7)
- ATP2B1 (ATPase plasma membrane Ca2+ transporting 1)
- ATRN (attractin)
- ATXN7L3B (ataxin 7 like 3B)
- BCL2L2 (BCL2 like 2)
- BICD2 (BICD cargo adaptor 2)
- BPTF (bromodomain PHD finger transcription factor)
- BRWD1 (bromodomain and WD repeat domain containing 1)
- CALM2 (calmodulin 2)
- CAPRIN1 (cell cycle associated protein 1)
- CBLL1 (Cbl proto-oncogene like 1)
- CDCA4 (cell division cycle associated 4)
- CELF1 (CUGBP Elav-like family member 1)
- CHD6 (chromodomain helicase DNA binding protein 6)
- CHD9 (chromodomain helicase DNA binding protein 9)
- CHMP1B (charged multivesicular body protein 1B)
- CLTC (clathrin heavy chain)
- CLUH (CLUH binding protein of NUMT mRNA)
- CNEP1R1 (CTD nuclear envelope phosphatase 1 regulatory subunit 1)
- CNOT1 (CCR4-NOT transcription complex subunit 1)
- CRKL (CRK like proto-oncogene, adaptor protein)
- CSNK1A1 (casein kinase 1 alpha 1)
- DGKH (diacylglycerol kinase eta)
- EP400 (E1A binding protein p400)
- ETS2 (ETS proto-oncogene 2, transcription factor)
- FADS2 (fatty acid desaturase 2)
- FOXJ3 (forkhead box J3)
- FOXK2 (forkhead box K2)
- FUS (FUS DNA/RNA binding protein)
- G3BP2 (G3BP stress granule assembly factor 2)
- GGA2 (golgi associated, gamma adaptin ear containing, ARF binding protein 2)
- GPI (glucose-6-phosphate isomerase)
- HSP90B1 (heat shock protein 90 beta family member 1)
- IPPK (inositol-pentakisphosphate 2-kinase)
- KAT7 (lysine acetyltransferase 7)
- KLC2 (kinesin light chain 2)
- KMT2A (lysine methyltransferase 2A)
- KMT2D (lysine methyltransferase 2D)
- LAPTM4A (lysosomal protein transmembrane 4 alpha)
- MAML1 (mastermind like transcriptional coactivator 1)
- MAP1B (microtubule associated protein 1B)
- MAT2A (methionine adenosyltransferase 2A)
- MBNL2 (muscleblind like splicing regulator 2)
- MED13L (mediator complex subunit 13L)
- MED14 (mediator complex subunit 14)
- MGAT2 (alpha-1,6-mannosyl-glycoprotein 2-beta-N-acetylglucosaminyltransferase)
- MGAT5 (alpha-1,6-mannosylglycoprotein 6-beta-N-acetylglucosaminyltransferase)
- MMS19 (MMS19 cytosolic iron-sulfur assembly component)
- MT-ND5 (mitochondrially encoded NADH dehydrogenase 5)
- MTR (5-methyltetrahydrofolate-homocysteine methyltransferase)
- N4BP2L2 (NEDD4 binding protein 2 like 2)
- NAA60 (N-alpha-acetyltransferase 60, NatF catalytic subunit)
- NCOA2 (nuclear receptor coactivator 2)
- NFAT5 (nuclear factor of activated T cells 5)
- NFIA (nuclear factor I A)
- NSD3 (nuclear receptor binding SET domain protein 3)
- NUAK1 (NUAK family kinase 1)
- OGT (O-linked N-acetylglucosamine (GlcNAc) transferase)
- PDS5B (PDS5 cohesin associated factor B)
- PGM1 (phosphoglucomutase 1)
- PIP4K2B (phosphatidylinositol-5-phosphate 4-kinase type 2 beta)
- PLXNC1 (plexin C1)
- PNRC1 (proline rich nuclear receptor coactivator 1)
- POGZ (pogo transposable element derived with ZNF domain)
- PPM1A (protein phosphatase, Mg2+/Mn2+ dependent 1A)
- PRRC2C (proline rich coiled-coil 2C)
- PSMA5 (proteasome 20S subunit alpha 5)
- PSMC4 (proteasome 26S subunit, ATPase 4)
- PURB (purine rich element binding protein B)
- PYGO2 (pygopus family PHD finger 2)
- RABGAP1 (RAB GTPase activating protein 1)
- RAN (RAN, member RAS oncogene family)
- RASGRP1 (RAS guanyl releasing protein 1)
- RBBP6 (RB binding protein 6, ubiquitin ligase)
- RBM26 (RNA binding motif protein 26)
- RC3H1 (ring finger and CCCH-type domains 1)
- RICTOR (RPTOR independent companion of MTOR complex 2)
- RORA (RAR related orphan receptor A)
- SERTAD3 (SERTA domain containing 3)
- SLC25A23 (solute carrier family 25 member 23)
- SLC25A46 (solute carrier family 25 member 46)
- SLC25A6 (solute carrier family 25 member 6)
- SLC44A2 (solute carrier family 44 member 2 (CTL2 blood group))
- SMC1A (structural maintenance of chromosomes 1A)
- SNX12 (sorting nexin 12)
- SOD1 (superoxide dismutase 1)
- SON (SON DNA and RNA binding protein)
- SPRED2 (sprouty related EVH1 domain containing 2)
- SRM (spermidine synthase)
- SRRM2 (serine/arginine repetitive matrix 2)
- SSH2 (slingshot protein phosphatase 2)
- SSU72 (SSU72 homolog, RNA polymerase II CTD phosphatase)
- STAMBP (STAM binding protein)
- STK24 (serine/threonine kinase 24)
- SYNCRIP (synaptotagmin binding cytoplasmic RNA interacting protein)
- SYNGAP1 (synaptic Ras GTPase activating protein 1)
- TADA1 (transcriptional adaptor 1)
- TAOK3 (TAO kinase 3)
- TMEM185B (transmembrane protein 185B)
- TNIK (TRAF2 and NCK interacting kinase)
- TNRC6B (trinucleotide repeat containing adaptor 6B)
- TOMM70 (translocase of outer mitochondrial membrane 70)
- TRIM33 (tripartite motif containing 33)
- TUBB (tubulin beta class I)
- U2SURP (U2 snRNP associated SURP domain containing)
- UBN2 (ubinuclein 2)
- USP31 (ubiquitin specific peptidase 31)
- VPS13C (vacuolar protein sorting 13 homolog C)
- WDR33 (WD repeat domain 33)
- XPOT (exportin for tRNA)
- ZBTB18 (zinc finger and BTB domain containing 18)
- ZBTB4 (zinc finger and BTB domain containing 4)
- ZEB2 (zinc finger E-box binding homeobox 2)
- ZFC3H1 (zinc finger C3H1-type containing)
- ZNF148 (zinc finger protein 148)
- ZNF281 (zinc finger protein 281)
- ZNF318 (zinc finger protein 318)
- ZNF385A (zinc finger protein 385A)
- ZNF644 (zinc finger protein 644)

Targets supported by HITS-CLIP, PAR-CLIP, qCLASH (1):
EP300

Targets supported by HITS-CLIP, qCLASH (1):
HMGA2

Targets supported by PAR-CLIP (723):
AACS, ABHD4, ABRAXAS2, ACTL6A, ACYP1, ADAM17, ADAMTS20, ADO, AGPAT5, AHCYL2, AHR, AICDA, AK4, ALDH1L1, ALDH9A1, ALG8, ALPK1, ANAPC10, ANKAR, ANKFY1, ANKIB1, ANKRD40, AP2A2, APC, ARG1,
ARHGAP1, ARHGAP12, ARHGEF18, ARID1A, ARID2, ARID5B, ARK2N, ARL15, ARL8B, ARNT, ASCC3, ASH2L, ATL2, ATP11B, ATP5MJ, AZI2, AZIN1, BAZ1B, BAZ2A, BBS10, BBX, BCLAF1, BCLAF3, BCOR, BIVM-ERCC5,
BLCAP, BNC2, BRIX1, BRPF3, BTBD7, BTG2, C19orf47, C1QTNF3, C6orf120, C8orf88, CALR, CALU, CAMK2D, CAMSAP1, CAMSAP2, CANX, CAPZA2, CARS1, CASP3, CBFA2T2, CBX1, CBX5, CCDC117, CCDC47, CCDC71L,
CCDC88A, CCL22, CCND2, CCNG1, CCNL2, CCNT1, CD200, CD22, CD226, CD46, CD80, CDC25B, CDC42SE2, CDK6, CDS2, CDYL2, CENPF, CEP97, CFL2, CHD1, CHMP7, CHP1, CKAP2, CLCF1, CLDND1,
CLEC16A, CLOCK, CMTR1, CNIH1, CNNM4, CNOT6, COG2, COPB1, COX20, CPA4, CPEB4, CREBRF, CREBZF, CSDE1, CSE1L, CSNK2A1, CSPG4, CTNNB1, CTTNBP2NL, CUL3, CUL9, CUTC, CYP4F3, CYTIP, DAAM2,
DAXX, DCAF12, DDX21, DDX39A, DDX3X, DEGS1, DHX15, DHX32, DIPK1A, DLG5, DMXL1, DNAH6, DNAJC13, DNAJC14, DNAJC24, DNAJC6, DNMT1, DOCK2, DOLK, DOP1A, DR1, DYRK1A, E2F5, EEF1E1, EEF2,
EI24, EID2, EIF4A3, EMC1, EMC4, EMP3, ENTPD1, ENTPD7, ENTREP3, EPHA5, ERAL1, ERAP1, ESF1, EVI5, EVI5L, EXOC4, EYA1, F2R, FAF1, FAM110A, FAM120A, FAM222B, FAM53C, FAM76B, FASTKD2,
FBXO28, FBXO38, FBXO5, FBXW7, FEM1B, FEN1, FGD3, FGFR3, FGR, FHIP2A, FIBP, FNDC3A, FNDC3B, FNIP2, FOXC1, FRK, FSCN1, FUBP3, FYRD1, FZD6, FZD7, GAN, GATA6, GBA2, GCH1,
GEMIN2, GFM2, GIPR, GLCCI1, GLUL, GNA13, GNL1, GNPTAB, GNS, GOLT1B, GORASP2, GPBP1, GSE1, GSK3B, GXYLT1, H2AC17, H2AZ2, HACL2, HAPSTR1, HASPIN, HDAC2, HDAC3, HECTD4, HJURP, HLA-A,
HLA-B, HLA-DMB, HMGN3, HNRNPR, HNRNPU, HOXA3, HOXA9, HSP90AB1, HSPH1, HYCC2, ICMT, ID2, IGSF9B, IL6ST, IL7R, ILRUN, ING3, INPP4A, INPP5A, INSIG1, INTS7, IRF4, IRGQ, ISCA2, ISCU,
JADE1, JARID2, JKAMP, JMY, JPT2, KANSL1, KANSL3, KAT6A, KATNAL1, KBTBD2, KCMF1, KCNK9, KCNN3, KDM4C, KDM5B, KDM6A, KDM7A, KIAA1191, KIF20A, KLF12, KLF6, KLHL14, KLHL15, KLHL7, KMT2C,
KMT2E, KPNA3, KPNA6, LAG3, LARP4, LARS1, LATS1, LCOR, LGALS1, LGALSL, LIG4, LIMA1, LINS1, LMBRD2, LMX1A, LNPEP, LOC128125822, LPGAT1, LRCH1, LRRC58, LRRC8B, LSM14A, LYN, LYST, LZIC,
MACROH2A1, MAGEC1, MAK16, MALT1, MAN1A1, MAP3K3, MAP7D1, MARCHF2, MARCHF6, MARCKS, MARK2, MAZ, MBNL1, MCM2, MCTP1, MCU, MED21, MED23, MED28, MED6, MEX3C, MIDEAS, MIDN, MIER1, MKNK2,
MKRN1, MKRN2, MLLT10, MLST8, MMD, MOB1A, MORC3, MPP2, MRFAP1, MRM1, MRPL10, MRPL42, MRPS18B, MRPS7, MSI2, MSL2, MT-ND2, MTF2, MTPN, MTREX, MTX3, MXD1, MXI1, MYC, MYLIP,
MYO1E, NAA11, NAGK, NDC1, NDUFS2, NEDD4L, NEK10, NEK2, NEK7, NELFB, NEU3, NFIB, NFKBIA, NFKBID, NHSL1, NOL4L, NOP10, NOP56, NPAT, NRAS, NRXN2, NUCKS1, NUFIP2, NUMA1, NUP133,
NUP153, NUP155, NUP160, NUP188, NUP58, OAS2, OCRL, OGA, OR14A2, OSBPL3, OSBPL9, OTUD4, P2RY10, PABPC4, PAFAH2, PAG1, PAK2, PALM2AKAP2, PAN3, PARP15, PATZ1, PAWR, PCBD1, PCBP1, PCNX1,
PCYT1A, PDCD11, PDE4B, PDE4D, PDE7A, PDPK1, PEX2, PFN1, PGPEP1, PGRMC2, PHACTR4, PHB2, PHC3, PHF20L1, PICALM, PIDD1, PIGB, PIP5K1A, PLAA, PLAG1, PLCG2, PLD6, PLPP3, PNOC, PNP,
POLQ, POLR1B, POU2F1, PPA1, PPARGC1B, PPP1R3E, PPP2CA, PPP2R2A, PPP3CC, PPP3R1, PRC1, PRDM1, PRKAA1, PRLR, PROSER1, PRPF38B, PRR12, PRRC2B, PRSS16, PSMA1, PSMB2, PSMD3, PSME1, PTBP3, PTPN11,
PWWP2A, QPCT, QSER1, RAB10, RAB39B, RAB5B, RAB7A, RABGAP1L, RAC1, RAD18, RALGAPA1, RANGAP1, RAPGEF6, RASA2, RASSF2, RBAK, RBBP5, RBIS, RBM12, RBM22, RBM3, RBM33, RBM4, RBMS2, RBPJ,
REEP3, REL, RGL2, RHOT1, RIC1, RIPK2, RNF157, RNF187, RNF19A, RNF214, RNF217, RNF38, RNF44, RO60, ROCK2, RORB, RP2, RPL13A, RPP14, RPRD2, RRN3, RSBN1, RSPRY1, RSRC2, RTL1,
RTL8A, S1PR2, SACS, SART3, SBNO1, SCAF8, SCAI, SCAMP1, SCNM1, SEC23A, SEC31A, SEC61A1, SEMA3D, SENP6, SERINC1, SERPINB9, SERTAD2, SESN1, SESN3, SF3A1, SF3A2, SFPQ, SGPP2, SH3GL2, SIK2,
SINHCAF, SLAMF7, SLC16A6, SLC1A5, SLC25A16, SLC2A14, SLC35F2, SLC38A7, SLC41A1, SLC71A1, SLC75A1, SLC7A1, SLU7, SMAD1, SMAD2, SMAP1, SMARCC2, SMARCD1, SMC2, SMC6, SMG1, SMG7, SMIM13, SMIM15, SMUG1,
SNRPA1, SNX11, SNX25, SNX3, SNX31, SOBP, SOX5, SP1, SP2, SPATA2, SPATS2L, SPECC1L, SPEN, SRC, SRPK1, SRPRA, SSR4, ST6GAL1, STARD4, STIP1, STK3, STK4, STRN, STRN4, STT3B,
STYX, SUGT1, SUSD6, TAB2, TAF4, TAF8, TAGAP, TANK, TAOK1, TARDBP, TASOR, TBC1D31, TBX15, TECPR2, TENT4B, TET3, TEX10, TEX2, TFB1M, TFCP2, TGIF2, TGOLN2, THYN1, TIMCC, TMED2,
TMEM14C, TMEM156, TMEM184C, TMEM25, TMEM39B, TMEM43, TNFAIP3, TNIP1, TNKS, TNKS2, TNPO1, TNRC6A, TOB2, TOM1L2, TONSL, TOPORS, TOX, TPX2, TRAM1, TRIB1, TRIM56, TRIM66, TRIM71, TRMT61B, TSC22D3,
TSPYL1, TSPYL4, TTC7A, TTLL4, TUBD1, TUBGCP4, TWF1, TXNRD1, UBE2A, UBE2D3, UBE2R2, UBL5, UBXN2A, UHMK1, UNC5B, UPP1, USB1, USF3, USP4, USP45, USP49, USP9X, UTP4, VAMP2, VCL,
VCP, VPS13B, VTI1A, WASF2, WDCP, WDR12, WDR77, WDR91, WEE1, WIPI2, WNK1, XBP1, XPO5, XPR1, YTHDF2, YTHDF3, YWHAG, ZBED1, ZBED6, ZBTB10, ZBTB20, ZBTB34, ZBTB7A, ZC3H7A, ZC3HAV1L,
ZCCHC2, ZCCHC4, ZDHHC21, ZFR, ZKSCAN1, ZKSCAN5, ZMIZ1, ZMYM3, ZNF100, ZNF107, ZNF117, ZNF12, ZNF138, ZNF146, ZNF17, ZNF180, ZNF207, ZNF208, ZNF213, ZNF267, ZNF275, ZNF350, ZNF414, ZNF430, ZNF451,
ZNF460, ZNF484, ZNF493, ZNF518B, ZNF532, ZNF561, ZNF609, ZNF639, ZNF664, ZNF669, ZNF676, ZNF678, ZNF681, ZNF703, ZNF714, ZNF716, ZNF730, ZNF737, ZNF92, ZNRF2, ZRANB2, ZSWIM6, ZSWIM8

Targets supported by PAR-CLIP, qCLASH (1):
MT-ND4

Targets supported by qCLASH (1):
- MT-ATP6 (mitochondrially encoded ATP synthase 6)
